Organism: Homo sapiens
Source: RegNetwork

Targets (12):
HAND1, RBPMS, HIPK3, SMAD9, ATF7IP, SKIL, HAND2, LAPTM5, AR, SMAD7, SMAD3, PPP1CA

Regulator: HEYL (hes related family bHLH transcription factor with YRPW motif like)
